Familial Amyloid Polyneuropathies
Xenopus laevis, Alliance of Genome Resources disease annotations

Inherited disorders of the peripheral nervous system associated with the deposition of AMYLOID in nerve tissue. The different clinical types based on symptoms correspond to the presence of a variety of mutations in several different proteins including transthyretin (PREALBUMIN); APOLIPOPROTEIN A-I; and GELSOLIN.

Identifier: DOID:9001512
Synonyms: Amyloid Neuropathy Type 1; Appalachian Type Familial Amyloid Polyneuropathy; British Type Amyloid Polyneuropathy; familial amyloid neuropathies; Familial Amyloid Neuropathy, Andrade Type; Familial Amyloid Polyneuropathies
Parent terms: is a Nervous System Heredodegenerative Disorders; is a Familial Amyloidosis; is a Amyloid Neuropathies
Child terms with annotated genes: hereditary systemic amyloidosis 1 (2); lattice corneal dystrophy (3)
Evidence codes: IEA electronic annotation

Associated genes (2):
- tgfbi.L (transforming growth factor beta induced L homeolog): implicated via orthology, IEA based on TGFBI (Hsa)
- tgfbi.S (transforming growth factor beta induced S homeolog): implicated via orthology, IEA based on TGFBI (Hsa)

Further genes annotated to more specific terms (5):
clu.L, gsn.L, gsn.S, ttr.L, ttr.S
